Organism: Homo sapiens
Source: Harmonizome dataset Pathway Commons Protein-Protein Interactions
Set type: interacting protein
Association: protein-protein associations from low-throughput or high-throughput protein-protein interaction data
Measurement: association by data aggregation

Genes (6):
ACTBL2 EEA1 LAMP2 PIK3R1 TFRC UBC

Gene list: PXK
PX domain containing serine/threonine kinase. This gene encodes a phox (PX) domain-containing protein which may be involved in synaptic transmission and the ligand-induced internalization and degradation of epidermal growth factors. Variations in this gene may be associated with susceptibility to systemic lupus erythematosus (SLE). Alternative splicing results in multiple transcript variants. [provided by RefSeq, Jan 2014] (NCBI Entrez Gene Database, 54899)
Link: http://www.ncbi.nlm.nih.gov/gene/54899
